Disease: autosomal dominant nonsyndromic deafness 86
Species: Danio rerio
Database: Alliance of Genome Resources disease annotations
Description: An autosomal dominant nonsyndromic deafness characterized by late-onset progressive hearing loss through p53-mediated hair cell apoptosis that has material basis in heterozygous mutation in the THOC1 gene on chromosome 18p11.
Identifier: DOID:0070610
Synonyms: Deafness, autosomal dominant 86; DFNA86; HEARING LOSS, AUTOSOMAL DOMINANT 86
Parent terms: is a autosomal dominant nonsyndromic deafness
Evidence codes: IEA electronic annotation

Associated genes (1):
- thoc1 (THO complex 1): implicated via orthology, IEA based on THOC1 (Hsa)
